Abnormality of the renal collecting system (HP:0004742)
Homo sapiens, Enrichr library Human Phenotype Ontology

Set type: genes associated with a phenotype
Resource: http://www.human-phenotype-ontology.org/

Genes (9):
FANCA, TNXB, FANCE, TP63, PIGA, FANCD2, EYA1, FANCC, PIGL
